Organism: Mus musculus
Source: Gene Ontology annotations
Aspect: molecular function
Further genes annotated only to more specific terms: 851
Evidence codes: IEA electronic annotation

Genes annotated directly: enables, IEA (11):
Bckdk, Cds1, Cds2, Ckb, Ckm, Ckmt1, Ckmt2, Fcsk, Fpgt, Gnptab, Pigo

GO term: transferase activity, transferring phosphorus-containing groups
Catalysis of the transfer of a phosphorus-containing group from one compound (donor) to another (acceptor).
Identifier: GO:0016772
Parent terms: is a transferase activity
Child terms with annotated genes: kinase activity (719); phosphotransferase activity, alcohol group as acceptor (678); phosphotransferase activity, carboxyl group as acceptor (3); phosphotransferase activity, nitrogenous group as acceptor (7); phosphotransferase activity, phosphate group as acceptor (33); diphosphotransferase activity (5); nucleotidyltransferase activity (115); phosphotransferase activity, for other substituted phosphate groups (21); phosphotransferase activity, paired acceptors (2); glycogen synthase activity, transferring glucose-1-phosphate (1)
